mitotic nuclear division (GO:0140014)
Caenorhabditis elegans, WormEnrichr library GO Biological Process GeneRIF Predicted zscore

Set type: genes predicted for the term from their co-expression with genes already linked to it

Genes (200):
lotr-1, brf-1, him-17, C49F5.6, meg-1, apr-1, deps-1, dna-2, K09E3.7, let-99, gon-4, rga-3, F46B6.5, sqv-5, rnr-1, cbd-1, puf-11, hcp-2, drsh-1, gon-14, smc-4, sup-17, mcm-4, zwl-1, F33E11.3,
ani-1, mip-2, sun-1, npp-14, ulp-1, K12D12.5, zen-4, sin-3, mel-28, msh-6, npp-10, T24D1.2, cyk-4, ubq-1, F40F8.11, lin-54, Y24F12A.1, cdc-25.1, hcp-4, spd-2, tbc-2, Y77E11A.7, imb-2, snpc-1.2, sas-1,
rad-51, duo-3, Y48G1C.8, memi-3, mut-7, cdt-2, klc-1, W04A8.6, F23D12.2, cye-1, ari-1.4, dsh-2, pash-1, npp-5, oops-1, hira-1, swsn-2.2, ect-2, ctf-4, smgl-2, ifet-1, Y119C1A.1, wdr-5.3, W06B4.1, D1044.6,
duo-1, scc-1, mbtr-1, top-2, pig-1, cdk-1, spd-5, pole-1, smc-6, icp-1, drp-1, dut-1, hcp-6, C50B6.3, mex-5, sumv-1, srgp-1, him-1, gla-3, emb-5, R119.1, ced-3, athp-1, mre-11, tbcd-1,
rif-1.1, meg-4, unc-71, ztf-20, pqn-59, glp-1, plk-1, C50E3.5, cpb-3, daf-18, meg-2, klp-19, mip-1, W03C9.2, mcm-10, hat-1, orc-1, ints-7, mcm-7, rmh-1, npp-21, rnp-8, nemp-1, hrde-1, F41G3.6,
mcm-3, pold-1, chk-1, npp-8, H04D03.2, Y57A10A.31, act-2, nasp-2, memi-1, Y14H12B.2, nefr-1, dscc-1, hcf-1, npp-15, exo-3, hcp-1, egg-3, npp-3, mcm-2, pgap-1, tim-1, glh-3, F56C9.6, nos-1, Y53F4B.9,
hsr-9, ccep-97, puf-5, snpc-4, Y43E12A.3, smc-3, xnd-1, dnsn-1, unc-59, gsox-1, trcs-2, mes-4, T19H12.2, C27D9.1, T07C4.3, lex-1, meg-3, ntl-2.2, C50F2.2, isw-1, ima-2, set-21, nmy-2, F52B5.2, hpo-40,
orc-4, wee-1.3, sep-1, zif-1, samp-1, C08F8.3, rcor-1, spt-16, F26G1.1, wago-1, mex-1, gld-3, memi-2, ima-1, ced-9, ergo-1, npp-7, efl-1, usip-1, zyg-9, citk-2, ulp-2, crml-1, zyg-12, ubr-5
